cdk5
Homo sapiens, Harmonizome dataset Phosphosite Textmining Biological Term Annotations

cyclin-dependent kinase 5. This gene encodes a proline-directed serine/threonine kinase that is a member of the cyclin-dependent kinase family of proteins. Unlike other members of the family, the protein encoded by this gene does not directly control cell cycle regulation. Instead the protein, which is predominantly expressed at high levels in mammalian postmitotic central nervous system neurons, functions in diverse processes such as synaptic plasticity and neuronal migration through phosphorylation of proteins required for cytoskeletal organization, endocytosis and exocytosis, and apoptosis. In humans, an allelic variant of the gene that results in undetectable levels of the protein has been associated with lethal autosomal recessive lissencephaly-7. Alternative splicing results in multiple transcript variants. [provided by RefSeq, May 2015] (NCBI Entrez Gene Database, 1020)

Set type: biological term
Association: protein-biological term associations by occurrence of biological term in abstracts of publications describing phosphosite on protein
Measurement: association by text-mining

Genes (118):
- HTRA2 (HtrA serine peptidase 2)
- GRIN2A (glutamate ionotropic receptor NMDA type subunit 2A)
- RASGRF1 (Ras protein specific guanine nucleotide releasing factor 1)
- MEF2D (myocyte enhancer factor 2D)
- ERBB2 (erb-b2 receptor tyrosine kinase 2)
- CACNA1C (calcium voltage-gated channel subunit alpha1 C)
- NOS3 (nitric oxide synthase 3)
- ELAVL1 (ELAV like RNA binding protein 1)
- GSK3B (glycogen synthase kinase 3 beta)
- DPYSL2 (dihydropyrimidinase like 2)
- GRIN2B (glutamate ionotropic receptor NMDA type subunit 2B)
- SUDS3 (SIN3A corepressor complex component SDS3)
- MSN (moesin)
- DLG4 (discs large MAGUK scaffold protein 4)
- PPP2R5D (protein phosphatase 2 regulatory subunit B'delta)
- ERBB3 (erb-b2 receptor tyrosine kinase 3)
- STXBP1 (syntaxin binding protein 1)
- SNCA (synuclein alpha)
- TRPV1 (transient receptor potential cation channel subfamily V member 1)
- GSK3A (glycogen synthase kinase 3 alpha)
- PRDX2 (peroxiredoxin 2)
- MYC (MYC proto-oncogene, bHLH transcription factor)
- MARCKS (myristoylated alanine rich protein kinase C substrate)
- CTNND2 (catenin delta 2)
- DIXDC1 (DIX domain containing 1)
- MAPK1 (mitogen-activated protein kinase 1)
- PPARG (peroxisome proliferator activated receptor gamma)
- MAPK10 (mitogen-activated protein kinase 10)
- TLN1 (talin 1)
- PARP1 (poly(ADP-ribose) polymerase 1)
- ODF1 (outer dense fiber of sperm tails 1)
- PMAIP1 (phorbol-12-myristate-13-acetate-induced protein 1)
- DNM1 (dynamin 1)
- NTRK2 (neurotrophic receptor tyrosine kinase 2)
- CDKN1B (cyclin dependent kinase inhibitor 1B)
- CRMP1 (collapsin response mediator protein 1)
- PLD2 (phospholipase D2)
- CDK5R2 (cyclin dependent kinase 5 regulatory subunit 2)
- OPRD1 (opioid receptor delta 1)
- DCX (doublecortin)
- ADD2 (adducin 2)
- PXN (paxillin)
- TIAM1 (TIAM Rac1 associated GEF 1)
- SRC (SRC proto-oncogene, non-receptor tyrosine kinase)
- HTT (huntingtin)
- RHOQ (ras homolog family member Q)
- CSNK1E (casein kinase 1 epsilon)
- STMN3 (stathmin 3)
- RPL13A (ribosomal protein L13a)
- NFAT5 (nuclear factor of activated T cells 5)
- RPS6 (ribosomal protein S6)
- EPRS1 (glutamyl-prolyl-tRNA synthetase 1)
- ESYT1 (extended synaptotagmin 1)
- WASF1 (WASP family member 1)
- PTK2 (protein tyrosine kinase 2)
- PPP1R9B (protein phosphatase 1 regulatory subunit 9B)
- RPS6KB1 (ribosomal protein S6 kinase B1)
- DPYSL3 (dihydropyrimidinase like 3)
- SIPA1L1 (signal induced proliferation associated 1 like 1)
- PPP1R2 (protein phosphatase 1 regulatory inhibitor subunit 2)
- TP53 (tumor protein p53)
- CASK (calcium/calmodulin dependent serine protein kinase)
- PPP1CA (protein phosphatase 1 catalytic subunit alpha)
- CDK16 (cyclin dependent kinase 16)
- VIM (vimentin)
- STAT3 (signal transducer and activator of transcription 3)
- MAPT (microtubule associated protein tau)
- CTNNB1 (catenin beta 1)
- CORO1A (coronin 1A)
- SYN1 (synapsin I)
- AR (androgen receptor)
- APP (amyloid beta precursor protein)
- HDAC5 (histone deacetylase 5)
- LMTK1 (lemur tail kinase 1)
- CDK2 (cyclin dependent kinase 2)
- PRKN (parkin RBR E3 ubiquitin protein ligase)
- PHACTR3 (phosphatase and actin regulator 3)
- AMPH (amphiphysin)
- DAB1 (DAB adaptor protein 1)
- AXIN1 (axin 1)
- PPP1R1B (protein phosphatase 1 regulatory inhibitor subunit 1B)
- NR3C1 (nuclear receptor subfamily 3 group C member 1)
- STXBP2 (syntaxin binding protein 2)
- HMGB1 (high mobility group box 1)
- AKT1 (AKT serine/threonine kinase 1)
- APEX1 (apurinic/apyrimidinic endodeoxyribonuclease 1)
- KCNB1 (potassium voltage-gated channel subfamily B member 1)
- SMAD2 (SMAD family member 2)
- MAP2K1 (mitogen-activated protein kinase kinase 1)
- KALRN (kalirin RhoGEF kinase)
- CACNA1B (calcium voltage-gated channel subunit alpha1 B)
- KIF13B (kinesin family member 13B)
- AGAP2 (ArfGAP with GTPase domain, ankyrin repeat and PH domain 2)
- NR1I2 (nuclear receptor subfamily 1 group I member 2)
- WASF2 (WASP family member 2)
- TPPP (tubulin polymerization promoting protein)
- RASGRF2 (Ras protein specific guanine nucleotide releasing factor 2)
- TH (tyrosine hydroxylase)
- PAK1 (p21 (RAC1) activated kinase 1)
- PPP1R1A (protein phosphatase 1 regulatory inhibitor subunit 1A)
- DLGAP1 (DLG associated protein 1)
- SKP2 (S-phase kinase associated protein 2)
- NES (nestin)
- ATM (ATM serine/threonine kinase)
- BCL2 (BCL2 apoptosis regulator)
- RB1 (RB transcriptional corepressor 1)
- IRS1 (insulin receptor substrate 1)
- DBN1 (drebrin 1)
- CDK5R1 (cyclin dependent kinase 5 regulatory subunit 1)
- MEF2A (myocyte enhancer factor 2A)
- SH3GLB1 (SH3 domain containing GRB2 like, endophilin B1)
- KCNMA1 (potassium calcium-activated channel subfamily M alpha 1)
- STMN1 (stathmin 1)
- FZR1 (fizzy and cell division cycle 20 related 1)
- SNTB2 (syntrophin beta 2)
- CDK5 (cyclin dependent kinase 5)
- MAPK3 (mitogen-activated protein kinase 3)
- SYNJ1 (synaptojanin 1)
